# RELA (RELA proto-oncogene, NF-kB subunit) (part 7 of 15)

Organism: Homo sapiens
Source: GTRD 20.06
Method: at least one ChIP-seq meta-cluster of the factor in the promoter, -1000 to +100 bp from the transcription start site

Bound genes, continued:
ENSG00000254328, ENSG00000254331, ENSG00000254333, ENSG00000254344, ENSG00000254348, ENSG00000254363, ENSG00000254367, ENSG00000254388, ENSG00000254406, ENSG00000254417, ENSG00000254418, ENSG00000254427, ENSG00000254428, ENSG00000254433, ENSG00000254436, ENSG00000254450, ENSG00000254454, ENSG00000254467, ENSG00000254481, ENSG00000254483, ENSG00000254496, ENSG00000254500, ENSG00000254502, ENSG00000254512, ENSG00000254518,
ENSG00000254536, ENSG00000254537, ENSG00000254552, ENSG00000254553, ENSG00000254554, ENSG00000254569, ENSG00000254583, ENSG00000254584, ENSG00000254590, ENSG00000254596, ENSG00000254601, ENSG00000254607, ENSG00000254610, ENSG00000254618, ENSG00000254621, ENSG00000254633, ENSG00000254635, ENSG00000254638, ENSG00000254644, ENSG00000254670, ENSG00000254673, ENSG00000254677, ENSG00000254678, ENSG00000254692, ENSG00000254696,
ENSG00000254699, ENSG00000254702, ENSG00000254706, ENSG00000254708, ENSG00000254712, ENSG00000254727, ENSG00000254728, ENSG00000254732, ENSG00000254733, ENSG00000254762, ENSG00000254771, ENSG00000254774, ENSG00000254779, ENSG00000254780, ENSG00000254785, ENSG00000254786, ENSG00000254789, ENSG00000254791, ENSG00000254792, ENSG00000254798, ENSG00000254811, ENSG00000254812, ENSG00000254829, ENSG00000254835, ENSG00000254842,
ENSG00000254854, ENSG00000254855, ENSG00000254860, ENSG00000254879, ENSG00000254887, ENSG00000254893, ENSG00000254902, ENSG00000254906, ENSG00000254909, ENSG00000254914, ENSG00000254929, ENSG00000254935, ENSG00000254938, ENSG00000254949, ENSG00000254952, ENSG00000254966, ENSG00000254973, ENSG00000254976, ENSG00000254979, ENSG00000254985, ENSG00000254987, ENSG00000254988, ENSG00000255000, ENSG00000255003, ENSG00000255007,
ENSG00000255010, ENSG00000255016, ENSG00000255027, ENSG00000255033, ENSG00000255040, ENSG00000255045, ENSG00000255050, ENSG00000255052, ENSG00000255054, ENSG00000255073, ENSG00000255075, ENSG00000255085, ENSG00000255093, ENSG00000255104, ENSG00000255109, ENSG00000255121, ENSG00000255136, ENSG00000255138, ENSG00000255139, ENSG00000255141, ENSG00000255144, ENSG00000255145, ENSG00000255147, ENSG00000255161, ENSG00000255166,
ENSG00000255182, ENSG00000255194, ENSG00000255198, ENSG00000255200, ENSG00000255207, ENSG00000255213, ENSG00000255221, ENSG00000255222, ENSG00000255226, ENSG00000255230, ENSG00000255231, ENSG00000255232, ENSG00000255234, ENSG00000255236, ENSG00000255239, ENSG00000255254, ENSG00000255270, ENSG00000255276, ENSG00000255280, ENSG00000255292, ENSG00000255296, ENSG00000255299, ENSG00000255308, ENSG00000255309, ENSG00000255311,
ENSG00000255313, ENSG00000255318, ENSG00000255326, ENSG00000255329, ENSG00000255330, ENSG00000255336, ENSG00000255339, ENSG00000255356, ENSG00000255358, ENSG00000255368, ENSG00000255369, ENSG00000255370, ENSG00000255379, ENSG00000255396, ENSG00000255397, ENSG00000255400, ENSG00000255401, ENSG00000255403, ENSG00000255422, ENSG00000255427, ENSG00000255432, ENSG00000255439, ENSG00000255442, ENSG00000255443, ENSG00000255463,
ENSG00000255465, ENSG00000255469, ENSG00000255471, ENSG00000255504, ENSG00000255507, ENSG00000255508, ENSG00000255513, ENSG00000255517, ENSG00000255518, ENSG00000255533, ENSG00000255535, ENSG00000255539, ENSG00000255541, ENSG00000255550, ENSG00000255552, ENSG00000255568, ENSG00000255585, ENSG00000255595, ENSG00000255606, ENSG00000255627, ENSG00000255639, ENSG00000255641, ENSG00000255642, ENSG00000255663, ENSG00000255664,
ENSG00000255669, ENSG00000255672, ENSG00000255679, ENSG00000255703, ENSG00000255704, ENSG00000255725, ENSG00000255726, ENSG00000255727, ENSG00000255730, ENSG00000255734, ENSG00000255760, ENSG00000255776, ENSG00000255780, ENSG00000255786, ENSG00000255790, ENSG00000255807, ENSG00000255819, ENSG00000255823, ENSG00000255835, ENSG00000255864, ENSG00000255872, ENSG00000255883, ENSG00000255885, ENSG00000255892, ENSG00000255900,
ENSG00000255909, ENSG00000255921, ENSG00000255933, ENSG00000255949, ENSG00000255951, ENSG00000255958, ENSG00000255965, ENSG00000255966, ENSG00000255968, ENSG00000255973, ENSG00000255992, ENSG00000256004, ENSG00000256007, ENSG00000256028, ENSG00000256030, ENSG00000256035, ENSG00000256073, ENSG00000256083, ENSG00000256098, ENSG00000256100, ENSG00000256108, ENSG00000256128, ENSG00000256134, ENSG00000256151, ENSG00000256155,
ENSG00000256164, ENSG00000256167, ENSG00000256171, ENSG00000256176, ENSG00000256196, ENSG00000256206, ENSG00000256211, ENSG00000256248, ENSG00000256262, ENSG00000256276, ENSG00000256280, ENSG00000256283, ENSG00000256292, ENSG00000256293, ENSG00000256311, ENSG00000256343, ENSG00000256347, ENSG00000256349, ENSG00000256350, ENSG00000256353, ENSG00000256356, ENSG00000256372, ENSG00000256377, ENSG00000256378, ENSG00000256385,
ENSG00000256407, ENSG00000256417, ENSG00000256424, ENSG00000256448, ENSG00000256464, ENSG00000256465, ENSG00000256494, ENSG00000256499, ENSG00000256500, ENSG00000256502, ENSG00000256514, ENSG00000256518, ENSG00000256540, ENSG00000256552, ENSG00000256566, ENSG00000256591, ENSG00000256594, ENSG00000256632, ENSG00000256633, ENSG00000256640, ENSG00000256646, ENSG00000256663, ENSG00000256667, ENSG00000256672, ENSG00000256678,
ENSG00000256708, ENSG00000256717, ENSG00000256720, ENSG00000256721, ENSG00000256725, ENSG00000256742, ENSG00000256756, ENSG00000256763, ENSG00000256779, ENSG00000256803, ENSG00000256810, ENSG00000256817, ENSG00000256825, ENSG00000256826, ENSG00000256827, ENSG00000256837, ENSG00000256843, ENSG00000256844, ENSG00000256861, ENSG00000256879, ENSG00000256913, ENSG00000256917, ENSG00000256925, ENSG00000256937, ENSG00000256943,
ENSG00000256948, ENSG00000256950, ENSG00000256953, ENSG00000256966, ENSG00000256982, ENSG00000256987, ENSG00000257037, ENSG00000257052, ENSG00000257060, ENSG00000257065, ENSG00000257070, ENSG00000257097, ENSG00000257114, ENSG00000257119, ENSG00000257126, ENSG00000257129, ENSG00000257135, ENSG00000257137, ENSG00000257155, ENSG00000257157, ENSG00000257159, ENSG00000257169, ENSG00000257193, ENSG00000257195, ENSG00000257199,
ENSG00000257221, ENSG00000257225, ENSG00000257228, ENSG00000257230, ENSG00000257237, ENSG00000257252, ENSG00000257271, ENSG00000257275, ENSG00000257288, ENSG00000257289, ENSG00000257292, ENSG00000257302, ENSG00000257303, ENSG00000257319, ENSG00000257327, ENSG00000257331, ENSG00000257332, ENSG00000257336, ENSG00000257341, ENSG00000257345, ENSG00000257355, ENSG00000257359, ENSG00000257360, ENSG00000257364, ENSG00000257376,
ENSG00000257379, ENSG00000257384, ENSG00000257390, ENSG00000257402, ENSG00000257407, ENSG00000257408, ENSG00000257415, ENSG00000257426, ENSG00000257433, ENSG00000257464, ENSG00000257476, ENSG00000257477, ENSG00000257488, ENSG00000257489, ENSG00000257497, ENSG00000257512, ENSG00000257514, ENSG00000257520, ENSG00000257526, ENSG00000257531, ENSG00000257545, ENSG00000257564, ENSG00000257570, ENSG00000257582, ENSG00000257599,
ENSG00000257622, ENSG00000257624, ENSG00000257643, ENSG00000257649, ENSG00000257657, ENSG00000257664, ENSG00000257666, ENSG00000257668, ENSG00000257674, ENSG00000257680, ENSG00000257681, ENSG00000257687, ENSG00000257718, ENSG00000257720, ENSG00000257725, ENSG00000257730, ENSG00000257763, ENSG00000257767, ENSG00000257777, ENSG00000257800, ENSG00000257803, ENSG00000257808, ENSG00000257818, ENSG00000257820, ENSG00000257830,
ENSG00000257839, ENSG00000257844, ENSG00000257847, ENSG00000257875, ENSG00000257878, ENSG00000257885, ENSG00000257894, ENSG00000257896, ENSG00000257905, ENSG00000257921, ENSG00000257951, ENSG00000257953, ENSG00000257954, ENSG00000257956, ENSG00000257985, ENSG00000257986, ENSG00000257998, ENSG00000258010, ENSG00000258016, ENSG00000258017, ENSG00000258018, ENSG00000258026, ENSG00000258033, ENSG00000258038, ENSG00000258044,
ENSG00000258048, ENSG00000258051, ENSG00000258052, ENSG00000258073, ENSG00000258077, ENSG00000258082, ENSG00000258090, ENSG00000258101, ENSG00000258120, ENSG00000258125, ENSG00000258128, ENSG00000258130, ENSG00000258142, ENSG00000258148, ENSG00000258153, ENSG00000258159, ENSG00000258175, ENSG00000258179, ENSG00000258184, ENSG00000258186, ENSG00000258212, ENSG00000258215, ENSG00000258224, ENSG00000258230, ENSG00000258233,
ENSG00000258253, ENSG00000258256, ENSG00000258271, ENSG00000258278, ENSG00000258284, ENSG00000258285, ENSG00000258288, ENSG00000258290, ENSG00000258304, ENSG00000258311, ENSG00000258316, ENSG00000258325, ENSG00000258332, ENSG00000258352, ENSG00000258359, ENSG00000258376, ENSG00000258380, ENSG00000258384, ENSG00000258392, ENSG00000258402, ENSG00000258404, ENSG00000258411, ENSG00000258417, ENSG00000258425, ENSG00000258440,
ENSG00000258445, ENSG00000258446, ENSG00000258452, ENSG00000258457, ENSG00000258462, ENSG00000258465, ENSG00000258476, ENSG00000258477, ENSG00000258485, ENSG00000258493, ENSG00000258500, ENSG00000258503, ENSG00000258504, ENSG00000258506, ENSG00000258509, ENSG00000258511, ENSG00000258513, ENSG00000258527, ENSG00000258529, ENSG00000258531, ENSG00000258536, ENSG00000258539, ENSG00000258542, ENSG00000258552, ENSG00000258565,
ENSG00000258566, ENSG00000258568, ENSG00000258569, ENSG00000258570, ENSG00000258581, ENSG00000258582, ENSG00000258590, ENSG00000258591, ENSG00000258595, ENSG00000258599, ENSG00000258605, ENSG00000258608, ENSG00000258611, ENSG00000258615, ENSG00000258620, ENSG00000258623, ENSG00000258628, ENSG00000258633, ENSG00000258636, ENSG00000258647, ENSG00000258648, ENSG00000258653, ENSG00000258655, ENSG00000258656, ENSG00000258657,
ENSG00000258658, ENSG00000258665, ENSG00000258668, ENSG00000258671, ENSG00000258674, ENSG00000258675, ENSG00000258677, ENSG00000258679, ENSG00000258685, ENSG00000258689, ENSG00000258691, ENSG00000258694, ENSG00000258704, ENSG00000258711, ENSG00000258728, ENSG00000258734, ENSG00000258737, ENSG00000258740, ENSG00000258741, ENSG00000258743, ENSG00000258746, ENSG00000258748, ENSG00000258752, ENSG00000258754, ENSG00000258759,
ENSG00000258764, ENSG00000258773, ENSG00000258774, ENSG00000258776, ENSG00000258777, ENSG00000258785, ENSG00000258788, ENSG00000258790, ENSG00000258793, ENSG00000258802, ENSG00000258805, ENSG00000258806, ENSG00000258813, ENSG00000258814, ENSG00000258816, ENSG00000258829, ENSG00000258851, ENSG00000258863, ENSG00000258876, ENSG00000258881, ENSG00000258887, ENSG00000258892, ENSG00000258894, ENSG00000258915, ENSG00000258917,
ENSG00000258924, ENSG00000258934, ENSG00000258941, ENSG00000258948, ENSG00000258955, ENSG00000258957, ENSG00000258959, ENSG00000258960, ENSG00000258963, ENSG00000258967, ENSG00000258968, ENSG00000258973, ENSG00000258982, ENSG00000258983, ENSG00000258989, ENSG00000258995, ENSG00000258999, ENSG00000259003, ENSG00000259010, ENSG00000259020, ENSG00000259022, ENSG00000259023, ENSG00000259031, ENSG00000259032, ENSG00000259033,
ENSG00000259053, ENSG00000259054, ENSG00000259059, ENSG00000259060, ENSG00000259066, ENSG00000259068, ENSG00000259079, ENSG00000259080, ENSG00000259088, ENSG00000259098, ENSG00000259108, ENSG00000259115, ENSG00000259121, ENSG00000259130, ENSG00000259132, ENSG00000259136, ENSG00000259137, ENSG00000259155, ENSG00000259157, ENSG00000259161, ENSG00000259162, ENSG00000259164, ENSG00000259167, ENSG00000259171, ENSG00000259179,
ENSG00000259191, ENSG00000259195, ENSG00000259205, ENSG00000259208, ENSG00000259215, ENSG00000259217, ENSG00000259227, ENSG00000259232, ENSG00000259235, ENSG00000259236, ENSG00000259238, ENSG00000259239, ENSG00000259241, ENSG00000259242, ENSG00000259244, ENSG00000259246, ENSG00000259250, ENSG00000259251, ENSG00000259257, ENSG00000259259, ENSG00000259265, ENSG00000259269, ENSG00000259273, ENSG00000259275, ENSG00000259279,
ENSG00000259280, ENSG00000259285, ENSG00000259287, ENSG00000259288, ENSG00000259296, ENSG00000259300, ENSG00000259301, ENSG00000259308, ENSG00000259315, ENSG00000259316, ENSG00000259318, ENSG00000259319, ENSG00000259320, ENSG00000259322, ENSG00000259338, ENSG00000259339, ENSG00000259341, ENSG00000259342, ENSG00000259347, ENSG00000259348, ENSG00000259349, ENSG00000259354, ENSG00000259356, ENSG00000259357, ENSG00000259358,
ENSG00000259363, ENSG00000259370, ENSG00000259372, ENSG00000259374, ENSG00000259375, ENSG00000259378, ENSG00000259380, ENSG00000259397, ENSG00000259404, ENSG00000259409, ENSG00000259413, ENSG00000259416, ENSG00000259418, ENSG00000259424, ENSG00000259425, ENSG00000259430, ENSG00000259433, ENSG00000259434, ENSG00000259441, ENSG00000259450, ENSG00000259452, ENSG00000259459, ENSG00000259461, ENSG00000259464, ENSG00000259467,
ENSG00000259474, ENSG00000259475, ENSG00000259489, ENSG00000259493, ENSG00000259496, ENSG00000259498, ENSG00000259505, ENSG00000259512, ENSG00000259515, ENSG00000259521, ENSG00000259522, ENSG00000259529, ENSG00000259532, ENSG00000259555, ENSG00000259556, ENSG00000259557, ENSG00000259558, ENSG00000259560, ENSG00000259562, ENSG00000259564, ENSG00000259570, ENSG00000259572, ENSG00000259577, ENSG00000259580, ENSG00000259586,
ENSG00000259589, ENSG00000259591, ENSG00000259595, ENSG00000259603, ENSG00000259608, ENSG00000259609, ENSG00000259615, ENSG00000259621, ENSG00000259630, ENSG00000259632, ENSG00000259635, ENSG00000259637, ENSG00000259641, ENSG00000259642, ENSG00000259657, ENSG00000259661, ENSG00000259664, ENSG00000259669, ENSG00000259675, ENSG00000259676, ENSG00000259677, ENSG00000259678, ENSG00000259685, ENSG00000259687, ENSG00000259691,
ENSG00000259692, ENSG00000259699, ENSG00000259700, ENSG00000259702, ENSG00000259707, ENSG00000259709, ENSG00000259712, ENSG00000259717, ENSG00000259720, ENSG00000259722, ENSG00000259725, ENSG00000259746, ENSG00000259747, ENSG00000259750, ENSG00000259753, ENSG00000259781, ENSG00000259784, ENSG00000259786, ENSG00000259788, ENSG00000259799, ENSG00000259815, ENSG00000259826, ENSG00000259827, ENSG00000259832, ENSG00000259843,
ENSG00000259854, ENSG00000259856, ENSG00000259863, ENSG00000259864, ENSG00000259867, ENSG00000259874, ENSG00000259899, ENSG00000259900, ENSG00000259905, ENSG00000259910, ENSG00000259918, ENSG00000259925, ENSG00000259931, ENSG00000259943, ENSG00000259950, ENSG00000259953, ENSG00000259957, ENSG00000259984, ENSG00000259996, ENSG00000260000, ENSG00000260005, ENSG00000260007, ENSG00000260012, ENSG00000260018, ENSG00000260031,
ENSG00000260033, ENSG00000260036, ENSG00000260037, ENSG00000260051, ENSG00000260081, ENSG00000260093, ENSG00000260101, ENSG00000260103, ENSG00000260123, ENSG00000260131, ENSG00000260148, ENSG00000260156, ENSG00000260157, ENSG00000260159, ENSG00000260165, ENSG00000260170, ENSG00000260173, ENSG00000260184, ENSG00000260186, ENSG00000260209, ENSG00000260213, ENSG00000260219, ENSG00000260223, ENSG00000260233, ENSG00000260234,
ENSG00000260235, ENSG00000260239, ENSG00000260240, ENSG00000260249, ENSG00000260269, ENSG00000260274, ENSG00000260281, ENSG00000260282, ENSG00000260285, ENSG00000260302, ENSG00000260318, ENSG00000260326, ENSG00000260338, ENSG00000260340, ENSG00000260342, ENSG00000260350, ENSG00000260352, ENSG00000260357, ENSG00000260371, ENSG00000260375, ENSG00000260395, ENSG00000260404, ENSG00000260410, ENSG00000260413, ENSG00000260420,
ENSG00000260430, ENSG00000260441, ENSG00000260443, ENSG00000260455, ENSG00000260469, ENSG00000260472, ENSG00000260475, ENSG00000260479, ENSG00000260488, ENSG00000260493, ENSG00000260498, ENSG00000260519, ENSG00000260521, ENSG00000260526, ENSG00000260537, ENSG00000260545, ENSG00000260549, ENSG00000260565, ENSG00000260572, ENSG00000260576, ENSG00000260584, ENSG00000260590, ENSG00000260608, ENSG00000260614, ENSG00000260622,
ENSG00000260624, ENSG00000260641, ENSG00000260650, ENSG00000260657, ENSG00000260658, ENSG00000260664, ENSG00000260668, ENSG00000260669, ENSG00000260674, ENSG00000260678, ENSG00000260682, ENSG00000260687, ENSG00000260688, ENSG00000260702, ENSG00000260706, ENSG00000260714, ENSG00000260729, ENSG00000260735, ENSG00000260742, ENSG00000260746, ENSG00000260762, ENSG00000260774, ENSG00000260776, ENSG00000260778, ENSG00000260795,
ENSG00000260797, ENSG00000260803, ENSG00000260806, ENSG00000260812, ENSG00000260828, ENSG00000260851, ENSG00000260861, ENSG00000260870, ENSG00000260874, ENSG00000260877, ENSG00000260882, ENSG00000260889, ENSG00000260892, ENSG00000260899, ENSG00000260905, ENSG00000260908, ENSG00000260909, ENSG00000260910, ENSG00000260914, ENSG00000260924, ENSG00000260927, ENSG00000260932, ENSG00000260944, ENSG00000260971, ENSG00000260976,
ENSG00000260990, ENSG00000260991, ENSG00000260992, ENSG00000261002, ENSG00000261017, ENSG00000261029, ENSG00000261045, ENSG00000261047, ENSG00000261054, ENSG00000261056, ENSG00000261067, ENSG00000261071, ENSG00000261072, ENSG00000261080, ENSG00000261094, ENSG00000261130, ENSG00000261147, ENSG00000261178, ENSG00000261190, ENSG00000261197, ENSG00000261202, ENSG00000261215, ENSG00000261220, ENSG00000261226, ENSG00000261227,
ENSG00000261235, ENSG00000261239, ENSG00000261242, ENSG00000261265, ENSG00000261268, ENSG00000261281, ENSG00000261303, ENSG00000261304, ENSG00000261313, ENSG00000261317, ENSG00000261319, ENSG00000261332, ENSG00000261333, ENSG00000261348, ENSG00000261349, ENSG00000261353, ENSG00000261356, ENSG00000261369, ENSG00000261395, ENSG00000261410, ENSG00000261416, ENSG00000261420, ENSG00000261423, ENSG00000261427, ENSG00000261429,
ENSG00000261431, ENSG00000261437, ENSG00000261439, ENSG00000261442, ENSG00000261448, ENSG00000261453, ENSG00000261458, ENSG00000261459, ENSG00000261461, ENSG00000261471, ENSG00000261472, ENSG00000261485, ENSG00000261487, ENSG00000261496, ENSG00000261514, ENSG00000261522, ENSG00000261549, ENSG00000261553, ENSG00000261559, ENSG00000261574, ENSG00000261575, ENSG00000261582, ENSG00000261595, ENSG00000261604, ENSG00000261606,
ENSG00000261608, ENSG00000261612, ENSG00000261620, ENSG00000261628, ENSG00000261635, ENSG00000261637, ENSG00000261645, ENSG00000261647, ENSG00000261680, ENSG00000261691, ENSG00000261702, ENSG00000261711, ENSG00000261717, ENSG00000261732, ENSG00000261759, ENSG00000261761, ENSG00000261776, ENSG00000261800, ENSG00000261804, ENSG00000261810, ENSG00000261813, ENSG00000261821, ENSG00000261832, ENSG00000261834, ENSG00000261864,
ENSG00000261868, ENSG00000261882, ENSG00000261884, ENSG00000261886, ENSG00000262001, ENSG00000262008, ENSG00000262067, ENSG00000262097, ENSG00000262099, ENSG00000262120, ENSG00000262141, ENSG00000262147, ENSG00000262222, ENSG00000262248, ENSG00000262294, ENSG00000262302, ENSG00000262304, ENSG00000262316, ENSG00000262352, ENSG00000262384, ENSG00000262400, ENSG00000262402, ENSG00000262408, ENSG00000262420, ENSG00000262481,
ENSG00000262492, ENSG00000262519, ENSG00000262539, ENSG00000262560, ENSG00000262561, ENSG00000262583, ENSG00000262587, ENSG00000262633, ENSG00000262660, ENSG00000262670, ENSG00000262681, ENSG00000262691, ENSG00000262703, ENSG00000262708, ENSG00000262728, ENSG00000262759, ENSG00000262777, ENSG00000262810, ENSG00000262818, ENSG00000262831, ENSG00000262870, ENSG00000262879, ENSG00000262880, ENSG00000262898, ENSG00000262903,
ENSG00000262920, ENSG00000262950, ENSG00000262959, ENSG00000262961, ENSG00000262962, ENSG00000263013, ENSG00000263017, ENSG00000263020, ENSG00000263045, ENSG00000263050, ENSG00000263063, ENSG00000263096, ENSG00000263125, ENSG00000263126, ENSG00000263146, ENSG00000263154, ENSG00000263212, ENSG00000263219, ENSG00000263237, ENSG00000263252, ENSG00000263293, ENSG00000263300, ENSG00000263307, ENSG00000263312, ENSG00000263326,
ENSG00000263343, ENSG00000263370, ENSG00000263396, ENSG00000263405, ENSG00000263433, ENSG00000263450, ENSG00000263460, ENSG00000263535, ENSG00000263551, ENSG00000263585, ENSG00000263606, ENSG00000263620, ENSG00000263627, ENSG00000263648, ENSG00000263682, ENSG00000263684, ENSG00000263709, ENSG00000263749, ENSG00000263788, ENSG00000263798, ENSG00000263809, ENSG00000263862, ENSG00000263873, ENSG00000263884, ENSG00000263917,
ENSG00000263934, ENSG00000263963, ENSG00000264029, ENSG00000264031, ENSG00000264057, ENSG00000264058, ENSG00000264066, ENSG00000264070, ENSG00000264093, ENSG00000264148, ENSG00000264176, ENSG00000264187, ENSG00000264216, ENSG00000264281, ENSG00000264289, ENSG00000264296, ENSG00000264300, ENSG00000264324, ENSG00000264345, ENSG00000264373, ENSG00000264458, ENSG00000264488, ENSG00000264527, ENSG00000264538, ENSG00000264545,
ENSG00000264575, ENSG00000264589, ENSG00000264630, ENSG00000264655, ENSG00000264659, ENSG00000264662, ENSG00000264668, ENSG00000264714, ENSG00000264736, ENSG00000264772, ENSG00000264775, ENSG00000264813, ENSG00000264834, ENSG00000264845, ENSG00000264860, ENSG00000264876, ENSG00000264907, ENSG00000264914, ENSG00000264920, ENSG00000264943, ENSG00000264971, ENSG00000265008, ENSG00000265028, ENSG00000265041, ENSG00000265099,
ENSG00000265125, ENSG00000265126, ENSG00000265136, ENSG00000265168, ENSG00000265179, ENSG00000265257, ENSG00000265261, ENSG00000265262, ENSG00000265293, ENSG00000265298, ENSG00000265313, ENSG00000265316, ENSG00000265342, ENSG00000265352, ENSG00000265356, ENSG00000265401, ENSG00000265415, ENSG00000265428, ENSG00000265451, ENSG00000265460, ENSG00000265469, ENSG00000265574, ENSG00000265593, ENSG00000265690, ENSG00000265743,
ENSG00000265750, ENSG00000265758, ENSG00000265794, ENSG00000265798, ENSG00000265799, ENSG00000265815, ENSG00000265818, ENSG00000265883, ENSG00000265888, ENSG00000265907, ENSG00000265934, ENSG00000266009, ENSG00000266013, ENSG00000266036, ENSG00000266050, ENSG00000266086, ENSG00000266117, ENSG00000266120, ENSG00000266149, ENSG00000266155, ENSG00000266184, ENSG00000266190, ENSG00000266202, ENSG00000266227, ENSG00000266283,
ENSG00000266288, ENSG00000266296, ENSG00000266302, ENSG00000266304, ENSG00000266356, ENSG00000266364, ENSG00000266373, ENSG00000266397, ENSG00000266441, ENSG00000266473, ENSG00000266501, ENSG00000266527, ENSG00000266561, ENSG00000266575, ENSG00000266604, ENSG00000266673, ENSG00000266707, ENSG00000266718, ENSG00000266794, ENSG00000266820, ENSG00000266824, ENSG00000266844, ENSG00000266858, ENSG00000266865, ENSG00000266885,
ENSG00000266891, ENSG00000266899, ENSG00000266904, ENSG00000266906, ENSG00000266910, ENSG00000266913, ENSG00000266929, ENSG00000266933, ENSG00000266943, ENSG00000266950, ENSG00000266953, ENSG00000266955, ENSG00000266959, ENSG00000266960, ENSG00000266969, ENSG00000266978, ENSG00000266981, ENSG00000266984, ENSG00000266994, ENSG00000267001, ENSG00000267002, ENSG00000267022, ENSG00000267046, ENSG00000267047, ENSG00000267059,
ENSG00000267084, ENSG00000267088, ENSG00000267101, ENSG00000267102, ENSG00000267110, ENSG00000267113, ENSG00000267120, ENSG00000267121, ENSG00000267129, ENSG00000267140, ENSG00000267142, ENSG00000267144, ENSG00000267145, ENSG00000267146, ENSG00000267147, ENSG00000267153, ENSG00000267157, ENSG00000267166, ENSG00000267168, ENSG00000267173, ENSG00000267174, ENSG00000267179, ENSG00000267184, ENSG00000267187, ENSG00000267188,
ENSG00000267191, ENSG00000267194, ENSG00000267199, ENSG00000267228, ENSG00000267239, ENSG00000267241, ENSG00000267245, ENSG00000267261, ENSG00000267264, ENSG00000267265, ENSG00000267268, ENSG00000267278, ENSG00000267280, ENSG00000267282, ENSG00000267287, ENSG00000267299, ENSG00000267303, ENSG00000267312, ENSG00000267314, ENSG00000267317, ENSG00000267318, ENSG00000267321, ENSG00000267322, ENSG00000267325, ENSG00000267332,
ENSG00000267333, ENSG00000267334, ENSG00000267335, ENSG00000267336, ENSG00000267340, ENSG00000267348, ENSG00000267352, ENSG00000267360, ENSG00000267371, ENSG00000267375, ENSG00000267376, ENSG00000267383, ENSG00000267384, ENSG00000267385, ENSG00000267395, ENSG00000267396, ENSG00000267404, ENSG00000267416, ENSG00000267417, ENSG00000267422, ENSG00000267426, ENSG00000267432, ENSG00000267433, ENSG00000267446, ENSG00000267452,
ENSG00000267456, ENSG00000267471, ENSG00000267472, ENSG00000267475, ENSG00000267477, ENSG00000267484, ENSG00000267490, ENSG00000267497, ENSG00000267506, ENSG00000267512, ENSG00000267517, ENSG00000267519, ENSG00000267526, ENSG00000267530, ENSG00000267532, ENSG00000267550, ENSG00000267552, ENSG00000267554, ENSG00000267557, ENSG00000267561, ENSG00000267581, ENSG00000267582, ENSG00000267583, ENSG00000267590, ENSG00000267592,
ENSG00000267595, ENSG00000267598, ENSG00000267599, ENSG00000267604, ENSG00000267618, ENSG00000267623, ENSG00000267624, ENSG00000267630, ENSG00000267634, ENSG00000267640, ENSG00000267642, ENSG00000267648, ENSG00000267653, ENSG00000267654, ENSG00000267658, ENSG00000267662, ENSG00000267676, ENSG00000267678, ENSG00000267692, ENSG00000267699, ENSG00000267706, ENSG00000267712, ENSG00000267717, ENSG00000267725, ENSG00000267733,
ENSG00000267737, ENSG00000267740, ENSG00000267741, ENSG00000267742, ENSG00000267744, ENSG00000267745, ENSG00000267750, ENSG00000267751, ENSG00000267760, ENSG00000267764, ENSG00000267767, ENSG00000267768, ENSG00000267773, ENSG00000267775, ENSG00000267778, ENSG00000267779, ENSG00000267786, ENSG00000267794, ENSG00000267797, ENSG00000267827, ENSG00000267852, ENSG00000267858, ENSG00000267905, ENSG00000267920, ENSG00000267924,
ENSG00000267952, ENSG00000267986, ENSG00000267990, ENSG00000268015, ENSG00000268049, ENSG00000268053, ENSG00000268061, ENSG00000268067, ENSG00000268070, ENSG00000268100, ENSG00000268105, ENSG00000268107, ENSG00000268133, ENSG00000268148, ENSG00000268153, ENSG00000268157, ENSG00000268163, ENSG00000268173, ENSG00000268186, ENSG00000268193, ENSG00000268205, ENSG00000268222, ENSG00000268230, ENSG00000268243, ENSG00000268266,
ENSG00000268267, ENSG00000268278, ENSG00000268293, ENSG00000268361, ENSG00000268364, ENSG00000268379, ENSG00000268400, ENSG00000268412, ENSG00000268434, ENSG00000268465, ENSG00000268505, ENSG00000268510, ENSG00000268564, ENSG00000268575, ENSG00000268581, ENSG00000268582, ENSG00000268595, ENSG00000268614, ENSG00000268643, ENSG00000268669, ENSG00000268685, ENSG00000268711, ENSG00000268714, ENSG00000268723, ENSG00000268729,
ENSG00000268731, ENSG00000268742, ENSG00000268744, ENSG00000268750, ENSG00000268751, ENSG00000268754, ENSG00000268758, ENSG00000268784, ENSG00000268790, ENSG00000268797, ENSG00000268804, ENSG00000268823, ENSG00000268839, ENSG00000268849, ENSG00000268858, ENSG00000268864, ENSG00000268869, ENSG00000268870, ENSG00000268879, ENSG00000268889, ENSG00000268938, ENSG00000268983, ENSG00000268992, ENSG00000268995, ENSG00000268997
